# H3K4me3_keratinocyte_hg19_1 (part 1 of 4)

Organism: Homo sapiens
Source: Harmonizome dataset ENCODE Histone Modification Site Profiles
Set type: histone modification site profile
Association: gene-histone modification site profile associations by modification of histone near gene in cell line
Measurement: histone DNA-binding by ChIP-seq

Genes (10899):
A2ML1, A4GALT, AAA1, AAAS, AACS, AADAT, AAGAB, AAK1, AAMDC, AAMP, AANAT, AAR2, AARD, AARS1, AARS2, AARSD1, AASDH, AASDHPPT, AASS, AATF, ABAT, ABCA1, ABCA11P, ABCA12, ABCA15P,
ABCA17P, ABCA2, ABCA3, ABCA5, ABCA7, ABCB10, ABCB6, ABCB7, ABCB8, ABCB9, ABCC1, ABCC10, ABCC2, ABCC3, ABCC4, ABCC5, ABCD1, ABCD2, ABCD3, ABCD4, ABCE1, ABCF2, ABCF3, ABCG1, ABCG2,
ABCG4, ABHD1, ABHD10, ABHD11, ABHD12, ABHD13, ABHD14A, ABHD14A-ACY1, ABHD14B, ABHD15, ABHD17A, ABHD17B, ABHD17C, ABHD18, ABHD2, ABHD3, ABHD4, ABHD5, ABHD6, ABHD8, ABI1, ABI2, ABI3BP, ABITRAM, ABL1,
ABL2, ABLIM1, ABLIM2, ABLIM3, ABRA, ABRACL, ABRAXAS1, ABRAXAS2, ABT1, ABTB1, ABTB2, ABTB3, ACAA1, ACAA2, ACACA, ACAD10, ACAD11, ACAD8, ACAD9, ACADL, ACADM, ACADS, ACADSB, ACADVL, ACAP2,
ACAP3, ACAT1, ACAT2, ACBD3, ACBD4, ACBD5, ACBD6, ACBD7, ACCS, ACD, ACE, ACER2, ACER3, ACHE, ACIN1, ACKR3, ACKR4, ACLY, ACMSD, ACO1, ACO2, ACOT1, ACOT12, ACOT13, ACOT2,
ACOT4, ACOT7, ACOT8, ACOT9, ACOX1, ACOX3, ACOXL, ACP1, ACP2, ACP3, ACP5, ACP6, ACP7, ACRBP, ACSF2, ACSF3, ACSL1, ACSL3, ACSL4, ACSL6, ACSM3, ACSS1, ACSS3, ACTA2, ACTB,
ACTC1, ACTG1, ACTL10, ACTL6A, ACTMAP, ACTN2, ACTN3, ACTR10, ACTR1A, ACTR1B, ACTR2, ACTR3B, ACTR3C, ACTR5, ACTR6, ACTR8, ACTRT3, ACVR1, ACVR1B, ACVR1C, ACVR2A, ACVR2B, ACY1, ACYP1, ACYP2,
ADA, ADAM10, ADAM12, ADAM15, ADAM17, ADAM19, ADAM22, ADAM23, ADAM32, ADAM8, ADAM9, ADAMTS1, ADAMTS10, ADAMTS12, ADAMTS14, ADAMTS15, ADAMTS17, ADAMTS19, ADAMTS3, ADAMTS4, ADAMTS5, ADAMTS6, ADAMTS7, ADAMTS8, ADAMTS9,
ADAMTSL1, ADAMTSL3, ADAMTSL4, ADAMTSL5, ADAP1, ADAP2, ADAR, ADARB1, ADARB2, ADAT1, ADAT2, ADAT3, ADCK1, ADCK2, ADCK5, ADCY1, ADCY2, ADCY3, ADCY4, ADCY5, ADCY6, ADCY9, ADD1, ADD2, ADGB,
ADGRA2, ADGRA3, ADGRB2, ADGRB3, ADGRD2, ADGRE2, ADGRE5, ADGRF1, ADGRF3, ADGRF4, ADGRG1, ADGRG2, ADGRG5, ADGRG6, ADGRL1, ADGRL2, ADGRV1, ADH5, ADHFE1, ADI1, ADIPOR2, ADISSP, ADK, ADM, ADM2,
ADM5, ADNP, ADNP2, ADO, ADORA1, ADORA2A-AS1, ADORA2B, ADPGK, ADPRH, ADPRM, ADPRS, ADRA1A, ADRA1B, ADRA1D, ADRA2A, ADRA2B, ADRA2C, ADRB1, ADRB3, ADRM1, ADSL, ADSS1, ADSS2, AEBP1, AEBP2,
AEN, AFAP1, AFAP1-AS1, AFAP1L1, AFAP1L2, AFDN, AFDN-DT, AFF2, AFF4, AFG1L, AFG3L1P, AFG3L2, AFMID, AFTPH, AGA, AGAP1, AGAP11, AGAP3, AGBL2, AGBL3, AGBL4, AGBL5, AGFG1, AGFG2, AGGF1,
AGK, AGL, AGMAT, AGO1, AGO2, AGO3, AGO4, AGPAT1, AGPAT2, AGPAT3, AGPAT4, AGPAT5, AGPS, AGR2, AGRN, AGTPBP1, AGTRAP, AHCTF1, AHCY, AHCYL1, AHCYL2, AHDC1, AHI1, AHI1-DT, AHNAK2,
AHSA1, AHSA2P, AHSG, AIDA, AIF1L, AIFM1, AIFM2, AIFM3, AIG1, AIMP1, AIMP2, AIP, AIRIM, AJAP1, AJM1, AK1, AK2, AK3, AK4, AK5, AK7, AK8, AK9, AKAP1, AKAP10,
AKAP11, AKAP12, AKAP13, AKAP17A, AKAP5, AKAP7, AKAP8, AKAP8L, AKAP9, AKIP1, AKIRIN1, AKIRIN2, AKR1A1, AKR1B1, AKR1B10, AKR1B15, AKR1C1, AKR1E2, AKR7A2, AKR7A3, AKT1, AKT1S1, AKT2, AKTIP, ALAD,
ALAS1, ALCAM, ALDH16A1, ALDH18A1, ALDH1A1, ALDH1A2, ALDH1A3, ALDH1B1, ALDH1L1, ALDH1L2, ALDH2, ALDH3A2, ALDH4A1, ALDH5A1, ALDH6A1, ALDH7A1, ALDH9A1, ALDOA, ALDOC, ALG1, ALG10, ALG10B, ALG11, ALG12, ALG13,
ALG14, ALG1L1P, ALG2, ALG3, ALG5, ALG6, ALG8, ALG9, ALK, ALKAL1, ALKAL2, ALKBH1, ALKBH2, ALKBH3, ALKBH4, ALKBH5, ALKBH6, ALKBH7, ALKBH8, ALMS1, ALOX12, ALOX12P2, ALOX15B, ALOX5, ALPK1,
ALPL, ALS2, ALS2CL, ALX1, ALX4, ALYREF, AMACR, AMBRA1, AMDHD1, AMDHD2, AMER1, AMER2, AMER3, AMFR, AMIGO1, AMIGO2, AMIGO3, AMMECR1L, AMN, AMN1, AMOT, AMOTL1, AMOTL2, AMPD2, AMPD3,
AMZ2, AMZ2P1, ANAPC1, ANAPC10, ANAPC11, ANAPC13, ANAPC15, ANAPC16, ANAPC2, ANAPC4, ANAPC7, ANG, ANGEL1, ANGEL2, ANGPT1, ANGPTL2, ANGPTL4, ANGPTL5, ANK2, ANK3, ANKAR, ANKDD1A, ANKEF1, ANKFY1, ANKH,
ANKHD1, ANKHD1-EIF4EBP3, ANKIB1, ANKK1, ANKLE1, ANKLE2, ANKMY1, ANKMY2, ANKRA2, ANKRD10, ANKRD11, ANKRD12, ANKRD13A, ANKRD13C, ANKRD13C-DT, ANKRD13D, ANKRD16, ANKRD17, ANKRD18A, ANKRD18B, ANKRD18DP, ANKRD19P, ANKRD2, ANKRD22, ANKRD24,
ANKRD26, ANKRD27, ANKRD28, ANKRD29, ANKRD30BL, ANKRD31, ANKRD33B, ANKRD34A, ANKRD34B, ANKRD35, ANKRD36, ANKRD36B, ANKRD36BP2, ANKRD37, ANKRD39, ANKRD40, ANKRD42, ANKRD44, ANKRD45, ANKRD46, ANKRD49, ANKRD50, ANKRD52, ANKRD53, ANKRD54,
ANKRD6, ANKRD63, ANKRD65, ANKRD9, ANKS1A, ANKS1B, ANKS3, ANKS6, ANKZF1, ANLN, ANO1, ANO10, ANO2, ANO4, ANO6, ANO8, ANO9, ANOS1, ANP32A, ANP32B, ANP32E, ANPEP, ANTKMT, ANTXR1, ANTXR2,
ANXA1, ANXA11, ANXA3, ANXA4, ANXA6, ANXA7, ANXA8L1, ANXA9, AOPEP, AOX1, AP1AR, AP1B1, AP1G1, AP1G2, AP1M1, AP1M2, AP1S1, AP1S2, AP1S3, AP2A1, AP2A2, AP2B1, AP2M1, AP2S1, AP3B1,
AP3B2, AP3D1, AP3M1, AP3M2, AP3S1, AP3S2, AP4B1, AP4E1, AP4M1, AP4S1, AP5M1, AP5S1, AP5Z1, APAF1, APBA1, APBA3, APBB1, APBB3, APC, APCDD1, APCDD1L, APEH, APEX1, APEX2, APH1A,
APH1B, API5, APIP, APLF, APLN, APLP1, APLP2, APMAP, APOA1, APOBEC3B, APOBEC3C, APOBEC3F, APOBEC3G, APOBEC3H, APOC1, APOE, APOL1, APOL2, APOL4, APOL6, APOM, APOO, APOOL, APPBP2, APPL1,
APPL2, APRT, APTX, AQP10, AQP11, AQP3, AQP4-AS1, AQP6, AQR, AR, ARAF, ARAP1, ARAP2, ARAP3, ARB2A, ARC, ARCN1, AREG, AREL1, ARF3, ARF4, ARF5, ARFGAP1, ARFGAP2, ARFGAP3,
ARFGEF1, ARFGEF2, ARFGEF3, ARFIP1, ARFIP2, ARFRP1, ARG2, ARGLU1, ARHGAP1, ARHGAP10, ARHGAP11A, ARHGAP11B, ARHGAP12, ARHGAP17, ARHGAP18, ARHGAP19, ARHGAP19-SLIT1, ARHGAP20, ARHGAP21, ARHGAP22, ARHGAP23, ARHGAP24, ARHGAP26, ARHGAP27, ARHGAP27P1,
ARHGAP29, ARHGAP31, ARHGAP32, ARHGAP33, ARHGAP4, ARHGAP40, ARHGAP42, ARHGAP44, ARHGAP45, ARHGAP5, ARHGAP5-AS1, ARHGAP6, ARHGAP8, ARHGDIA, ARHGDIB, ARHGEF1, ARHGEF10, ARHGEF10L, ARHGEF11, ARHGEF12, ARHGEF16, ARHGEF17, ARHGEF18, ARHGEF19, ARHGEF2,
ARHGEF25, ARHGEF26, ARHGEF26-AS1, ARHGEF3, ARHGEF37, ARHGEF38, ARHGEF39, ARHGEF40, ARHGEF7, ARID1A, ARID2, ARID3A, ARID3B, ARID3C, ARID4A, ARID4B, ARID5A, ARID5B, ARIH1, ARIH2, ARIH2OS, ARK2C, ARK2N, ARL1, ARL10,
ARL11, ARL13B, ARL14, ARL14EP, ARL15, ARL16, ARL2, ARL2-SNX15, ARL2BP, ARL3, ARL4A, ARL4D, ARL5A, ARL5B, ARL5C, ARL6, ARL6IP1, ARL6IP4, ARL6IP5, ARL6IP6, ARL8A, ARL8B, ARL9, ARMC1, ARMC10,
ARMC2, ARMC3, ARMC5, ARMC6, ARMC7, ARMC8, ARMC9, ARMCX1, ARMCX2, ARMCX3, ARMCX4, ARMCX5, ARMCX5-GPRASP2, ARMCX6, ARMH1, ARMH3, ARMH4, ARNT, ARPC1A, ARPC1B, ARPC3, ARPC4, ARPC4-TTLL3, ARPC5, ARPC5L,
ARPIN, ARPIN-AP3S2, ARPP19, ARRB1, ARRB2, ARRDC1, ARRDC1-AS1, ARRDC2, ARRDC3, ARRDC4, ARSA, ARSB, ARSD, ARSI, ARSJ, ARSK, ART3, ART5, ARTN, ARV1, ARVCF, AS3MT, ASAH1, ASAH2B, ASAP1,
ASAP2, ASAP3, ASB1, ASB13, ASB16-AS1, ASB3, ASB5, ASB6, ASB7, ASB8, ASB9, ASB9P1, ASCC1, ASCC2, ASCC3, ASCL1, ASCL2, ASF1A, ASF1B, ASGR1, ASH1L, ASH2L, ASIC1, ASL, ASNS,
ASNSD1, ASPH, ASPHD1, ASPHD2, ASPM, ASPN, ASPSCR1, ASRGL1, ASS1, ASTE1, ASTN2, ASXL1, ASXL2, ASXL3, ATAD1, ATAD2, ATAD2B, ATAD3A, ATAD3B, ATAD5, ATE1, ATF1, ATF2, ATF3, ATF4,
ATF5, ATF6, ATF6B, ATF7, ATF7IP, ATF7IP2, ATG10, ATG101, ATG12, ATG13, ATG14, ATG16L1, ATG16L2, ATG2A, ATG2B, ATG3, ATG4A, ATG4B, ATG4C, ATG4D, ATG5, ATG7, ATG9A, ATIC, ATL1,
ATL2, ATM, ATMIN, ATN1, ATOH1, ATOH7, ATOH8, ATOSA, ATOX1, ATP10D, ATP11A, ATP11B, ATP12A, ATP13A1, ATP13A2, ATP1A1-AS1, ATP1A2, ATP1A3, ATP1B1, ATP1B2, ATP1B3, ATP2A1, ATP2A2, ATP2A3, ATP2B4,
ATP2C1, ATP2C2, ATP5F1A, ATP5F1B, ATP5F1C, ATP5F1D, ATP5F1E, ATP5IF1, ATP5MC1, ATP5MC2, ATP5MC3, ATP5ME, ATP5MF, ATP5MF-PTCD1, ATP5MG, ATP5MJ, ATP5PB, ATP5PD, ATP5PF, ATP5PO, ATP6AP1, ATP6AP2, ATP6V0A1, ATP6V0A2, ATP6V0C,
ATP6V0CP3, ATP6V0D1, ATP6V0E1, ATP6V0E2, ATP6V1A, ATP6V1B2, ATP6V1C1, ATP6V1C2, ATP6V1D, ATP6V1E1, ATP6V1F, ATP6V1G2, ATP6V1H, ATP7A, ATP7B, ATP8A1, ATP8A2, ATP8B1, ATP8B2, ATP8B3, ATP8B5P, ATP9A, ATP9B, ATPAF1, ATPAF2,
ATPSCKMT, ATR, ATRAID, ATRIP, ATRN, ATRNL1, ATRX, ATXN1, ATXN10, ATXN1L, ATXN2, ATXN2L, ATXN3, ATXN7, ATXN7L1, ATXN7L2, ATXN7L3, ATXN7L3B, AUH, AUNIP, AUP1, AURKA, AURKAIP1, AURKB, AUTS2,
AVEN, AVL9, AVPI1, AVPR1A, AVPR1B, AXDND1, AXIN1, AXIN2, AXL, AZI2, AZIN1, AZIN2, B2M, B3GALNT1, B3GALNT2, B3GALT2, B3GALT6, B3GAT2, B3GAT3, B3GLCT, B3GNT1, B3GNT2, B3GNT3, B3GNT4, B3GNT5,
B3GNT8, B3GNT9, B4GALNT1, B4GALNT2, B4GALNT3, B4GALNT4, B4GALT2, B4GALT3, B4GALT4, B4GALT5, B4GALT6, B4GALT7, B9D1, B9D2, BABAM1, BABAM2, BACC1, BACE1, BACE2, BACH2, BAD, BAG1, BAG2, BAG4, BAG5,
BAHCC1, BAHD1, BAIAP2L1, BAIAP2L2, BAK1, BAMBI, BANF1, BANF2, BANK1, BANP, BAP1, BARD1, BARHL1, BARX1, BARX2, BASP1, BASP1-AS1, BATF3, BAX, BAZ1A, BAZ1B, BAZ2B, BBIP1, BBLN, BBOF1,
BBOX1, BBS1, BBS10, BBS12, BBS2, BBS4, BBS5, BBS7, BBS9, BBX, BCAM, BCAP29, BCAP31, BCAR1, BCAS2, BCAS3, BCAS4, BCAT1, BCAT2, BCCIP, BCDIN3D, BCHE, BCKDHA, BCKDHB, BCKDK,
BCL10, BCL2, BCL2L10, BCL2L11, BCL2L12, BCL2L13, BCL2L14, BCL2L2, BCL2L2-PABPN1, BCL3, BCL6B, BCL7A, BCL7B, BCL7C, BCL9, BCL9L, BCLAF1, BCO1, BCO2, BCOR, BCR, BCS1L, BDH2, BDKRB1, BDKRB2,
BDNF, BDNF-AS, BDP1, BEAN1, BECN1, BEGAIN, BEND3, BEND5, BEND6, BEST3, BEST4, BET1, BET1L, BEX1, BEX2, BEX3, BEX4, BEX5, BFAR, BFSP1, BGN, BHLHE22, BHLHE41, BHMT2, BICC1,
BICD1, BICD2, BICDL1, BICDL2, BICRA, BID, BIK, BIN1, BIN3, BIRC2, BIRC3, BIRC5, BIRC6, BIVM, BKGD, BLM, BLMH, BLNK, BLOC1S1, BLOC1S1-RDH5, BLOC1S2, BLOC1S3, BLOC1S4, BLOC1S5, BLOC1S5-TXNDC5,
BLOC1S6, BLTP2, BLVRA, BLVRB, BLZF1, BMAL1, BMAL2, BMERB1, BMF, BMI1, BMP1, BMP2, BMP2K, BMP3, BMP4, BMP6, BMP7, BMP8A, BMP8B, BMPER, BMPR1A, BMPR1B, BMPR2, BMS1, BMS1P4,
BNC1, BNC2, BNIP1, BNIP2, BNIP3, BNIP3L, BNIPL, BOC, BOD1, BOD1L1, BOK, BOK-AS1, BOLA1, BOLA3, BOLA3-DT, BOP1, BORA, BORCS5, BORCS6, BORCS7, BORCS7-ASMT, BORCS8, BORCS8-MEF2B, BPGM, BPHL,
BPNT1, BPNT2, BPTF, BRAF, BRAP, BRAT1, BRCA1, BRCA2, BRCC3, BRD1, BRD10, BRD3, BRD3OS, BRD7, BRD8, BRD9, BRF1, BRF2, BRI3BP, BRINP1, BRINP2, BRINP3, BRIP1, BRIX1, BRK1,
BRME1, BRMS1, BRMS1L, BROX, BRPF1, BRPF3, BRSK2, BRWD1, BRWD1-AS1, BRWD3, BSCL2, BSDC1, BSN, BSN-DT, BSPRY, BST1, BTAF1, BTBD1, BTBD10, BTBD19, BTBD2, BTBD3, BTBD6, BTBD7, BTBD8,
BTBD9, BTC, BTD, BTF3, BTF3L4, BTG2, BTG3, BTG4, BTN1A1, BTN2A1, BTN2A2, BTN2A3P, BTN3A1, BTN3A2, BTN3A3, BTRC, BUB1, BUB1B, BUB3, BUD13, BUD31, BYSL, BZW1, BZW2, C10orf53,
C10orf67, C10orf88, C10orf95, C11orf24, C11ORF48, C11orf52, C11orf58, C11orf65, C11orf71, C11orf87, C11orf91, C11orf96, C12orf42, C12orf43, C12orf56, C12orf57, C12orf60, C12orf71, C12orf75, C14orf119, C14orf132, C14orf39, C14orf93, C15orf40, C15orf61,
C15orf62, C16orf46, C16orf86, C16orf95, C17orf107, C17orf58, C17orf75, C18ORF21, C18orf54, C19orf12, C19orf25, C19orf33, C19orf44, C19orf47, C19orf48P, C19orf53, C19orf73, C1D, C1GALT1, C1GALT1C1, C1orf115, C1orf122, C1orf159, C1orf174, C1orf198,
C1orf21, C1orf210, C1orf216, C1orf220, C1orf226, C1orf35, C1orf50, C1orf52, C1orf53, C1orf56, C1orf74, C1QBP, C1QL1, C1QL3, C1QL4, C1QTNF1, C1QTNF2, C1QTNF6, C1R, C1RL, C1RL-AS1, C1S, C20orf144, C20orf96, C21orf58,
C21orf91, C21orf91-OT1, C22orf23, C22orf39, C2CD2, C2CD2L, C2CD3, C2CD4A, C2CD4B, C2CD4C, C2CD4D, C2CD5, C2orf15, C2orf42, C2orf68, C2orf69, C2orf72, C2orf76, C3orf18, C3orf36, C3orf38, C3orf52, C3orf62, C3orf70, C3orf80,
C4orf33, C4orf36, C4orf46, C5orf15, C5orf22, C5orf24, C5orf34, C5orf46, C5orf52, C5orf63, C6orf120, C6orf52, C6orf62, C6orf89, C7orf25, C7orf57, C8G, C8orf33, C8orf34, C8orf44, C8orf44-SGK3, C8orf48, C8orf58, C8orf76, C9orf163,
C9orf40, C9orf43, C9orf50, C9orf72, C9orf78, C9orf85, CA10, CA11, CA12, CA13, CA14, CA2, CA3, CA5B, CA5BP1, CA7, CA8, CA9, CAAP1, CAB39L, CABCOCO1, CABIN1, CABLES1, CABLES2, CABP1,
CABYR, CACFD1, CACHD1, CACNA1C, CACNA1D, CACNA1E, CACNA1G, CACNA1S, CACNA2D1, CACNA2D3, CACNB1, CACNB2, CACNB4, CACNG4, CACTIN, CACUL1, CACYBP, CAD, CADM1, CADM2, CADM4, CADPS, CADPS2, CAGE1, CALB1,
CALB2, CALCA, CALCB, CALCOCO1, CALCOCO2, CALCRL, CALD1, CALHM2, CALHM6, CALM1, CALM2, CALM3, CALML3, CALML4, CALR, CALR3, CALU, CALY, CAMK1, CAMK1D, CAMK1G, CAMK2D, CAMK2G, CAMK2N1, CAMK2N2,
CAMK4, CAMKK1, CAMKK2, CAMKMT, CAMKV, CAMLG, CAMP, CAMSAP1, CAMSAP3, CAMTA1, CAMTA2, CAND1, CAND2, CANT1, CANX, CAP1, CAP2, CAPG, CAPN1, CAPN10, CAPN15, CAPN2, CAPN5, CAPN7, CAPN8,
CAPNS1, CAPNS2, CAPRIN1, CAPRIN2, CAPS2, CAPZA1, CAPZA2, CAPZB, CARD10, CARD11, CARD16, CARD17P, CARD19, CARD6, CARD8, CARD8-AS1, CARF, CARHSP1, CARINH, CARM1, CARMIL1, CARMIL3, CARNMT1, CARS1, CARS2,
CASC15, CASC2, CASC3, CASD1, CASK, CASKIN2, CASP1, CASP10, CASP2, CASP3, CASP4, CASP6, CASP7, CASP8, CASP8AP2, CASP9, CASR, CAST, CASTOR1, CASTOR3P, CASZ1, CAT, CATSPER2P1, CATSPERD, CATSPERE,
CATSPERG, CAV2, CAVIN1, CAVIN2, CAVIN3, CBARP, CBFA2T2, CBFB, CBL, CBLB, CBLC, CBLL1, CBLN2, CBLN3, CBR1, CBR3, CBR4, CBS, CBX1, CBX2, CBX3, CBX3P2, CBX4, CBX5, CBX6,
CBX7, CBX8, CBY1, CC2D1A, CC2D1B, CC2D2A, CC2D2B, CCAR1, CCAR2, CCBE1, CCDC102A, CCDC102B, CCDC106, CCDC107, CCDC110, CCDC112, CCDC117, CCDC12, CCDC120, CCDC121, CCDC122, CCDC124, CCDC126, CCDC127, CCDC13,
CCDC134, CCDC136, CCDC137, CCDC138, CCDC14, CCDC142, CCDC146, CCDC148, CCDC15, CCDC150, CCDC152, CCDC157, CCDC159, CCDC160, CCDC163, CCDC167, CCDC169, CCDC169-SOHLH2, CCDC17, CCDC170, CCDC171, CCDC174, CCDC175, CCDC177, CCDC18,
CCDC180, CCDC181, CCDC184, CCDC185, CCDC186, CCDC191, CCDC197, CCDC22, CCDC24, CCDC25, CCDC28A, CCDC28B, CCDC3, CCDC32, CCDC34, CCDC38, CCDC39, CCDC40, CCDC42, CCDC43, CCDC47, CCDC50, CCDC51, CCDC57, CCDC59,
CCDC6, CCDC61, CCDC62, CCDC63, CCDC66, CCDC68, CCDC69, CCDC7, CCDC71, CCDC71L, CCDC73, CCDC74A, CCDC77, CCDC78, CCDC8, CCDC80, CCDC82, CCDC83, CCDC85A, CCDC85B, CCDC85C, CCDC86, CCDC87, CCDC88A, CCDC88C,
CCDC89, CCDC9, CCDC90B, CCDC92, CCDC93, CCDC97, CCDC9B, CCKBR, CCL2, CCL20, CCM2, CCN1, CCN2, CCN3, CCNA1, CCNA2, CCNB1, CCNB1IP1, CCNB2, CCNC, CCND1, CCND2, CCND3, CCNDBP1, CCNE1,
CCNE2, CCNF, CCNG1, CCNG2, CCNH, CCNI, CCNI2, CCNJ, CCNJL, CCNK, CCNL2, CCNO, CCNP, CCNQ, CCNT1, CCNT2, CCNYL1, CCP110, CCPG1, CCR10, CCS, CCSAP, CCSER1, CCSER2, CCT2,
CCT3, CCT4, CCT5, CCT6A, CCT6A2P, CCT6A3P, CCT6B, CCT7, CCT8, CCZ1, CCZ1B, CD109, CD14, CD151, CD160, CD164, CD164L2, CD1D, CD200, CD276, CD2AP, CD2BP2, CD302, CD320, CD34,
CD38, CD40, CD46, CD47, CD55, CD58, CD63, CD68, CD70, CD72, CD81, CD83, CD8A, CD99L2, CD99P1, CDA, CDADC1, CDAN1, CDC123, CDC14A, CDC14B, CDC16, CDC20, CDC20B, CDC23,
CDC25A, CDC25B, CDC25C, CDC26, CDC27, CDC34, CDC37, CDC37L1, CDC40, CDC42, CDC42BPA, CDC42BPB, CDC42BPG, CDC42EP1, CDC42EP2, CDC42EP3, CDC42EP4, CDC42EP5, CDC42SE1, CDC42SE2, CDC45, CDC5L, CDC6, CDC7, CDC73,
CDCA2, CDCA3, CDCA4, CDCA5, CDCA7, CDCA7L, CDCA8, CDH10, CDH11, CDH12, CDH15, CDH18, CDH2, CDH24, CDH4, CDH6, CDH8, CDHR1, CDHR2, CDIN1, CDIP1, CDIPT, CDK1, CDK10, CDK11A,
CDK11B, CDK12, CDK13, CDK15, CDK16, CDK17, CDK18, CDK19, CDK2, CDK20, CDK2AP1, CDK4, CDK5, CDK5R1, CDK5R2, CDK5RAP1, CDK5RAP2, CDK5RAP3, CDK7, CDK8, CDK9, CDKAL1, CDKL1, CDKL2, CDKL3,
CDKL4, CDKL5, CDKN1C, CDKN2A, CDKN2A-AS1, CDKN2AIP, CDKN2B, CDKN2B-AS1, CDKN2C, CDKN2D, CDKN3, CDNF, CDO1, CDON, CDPF1, CDR2, CDR2L, CDRT15P3, CDS1, CDS2, CDT1, CDX2, CDYL2, CEACAM1, CEBPA,
CEBPB, CEBPD, CEBPG, CEBPZ, CECR2, CECR7, CELF1, CELF4, CELF6, CELSR1, CELSR2, CELSR3, CEMIP, CEMP1, CENATAC, CENPB, CENPBD1P, CENPC, CENPE, CENPF, CENPH, CENPI, CENPK, CENPL, CENPM,
CENPN, CENPO, CENPP, CENPQ, CENPS, CENPS-CORT, CENPU, CENPV, CENPW, CEP104, CEP112, CEP120, CEP126, CEP128, CEP131, CEP135, CEP15, CEP152, CEP162, CEP164, CEP170, CEP170B, CEP19, CEP192, CEP20,
CEP250, CEP290, CEP295, CEP350, CEP41, CEP43, CEP44, CEP55, CEP57, CEP57L1, CEP63, CEP68, CEP70, CEP72, CEP76, CEP78, CEP83, CEP85, CEP85L, CEP89, CEP95, CEP97, CEPT1, CERCAM, CERK,
CERKL, CERS2, CERS4, CERS5, CERS6, CERT1, CES2, CETN2, CETN3, CETN4P, CFAP119, CFAP144, CFAP161, CFAP184, CFAP20, CFAP206, CFAP20DC, CFAP210, CFAP221, CFAP263, CFAP276, CFAP298, CFAP299, CFAP300, CFAP36,
CFAP410, CFAP418, CFAP43, CFAP44, CFAP45, CFAP46, CFAP47, CFAP52, CFAP53, CFAP57, CFAP58, CFAP61, CFAP65, CFAP68, CFAP69, CFAP70, CFAP73, CFAP77, CFAP90, CFAP91, CFAP92, CFAP95, CFAP97, CFAP97D1, CFDP1,
CFL1, CFL1P1, CFL2, CFLAR, CFLAR-AS1, CFTR, CGAS, CGB7, CGGBP1, CGN, CGNL1, CGREF1, CGRRF1, CH25H, CHAC1, CHAC2, CHAF1A, CHAF1B, CHAMP1, CHAT, CHCHD1, CHCHD10, CHCHD2, CHCHD3, CHCHD4,
CHCHD5, CHCHD6, CHCHD7, CHCT1, CHD1L, CHD3, CHD4, CHD6, CHD7, CHD8, CHD9, CHDH, CHEK1, CHEK2, CHEK2P2, CHERP, CHFR, CHGB, CHIC1, CHIC2, CHKA, CHKB, CHKB-CPT1B, CHL1, CHLSN,
CHM, CHMP1A, CHMP1B, CHMP2A, CHMP2B, CHMP3, CHMP4A, CHMP4B, CHMP4C, CHMP5, CHMP6, CHN1, CHN2, CHORDC1, CHP1, CHP2, CHPF, CHPF2, CHPT1, CHRAC1, CHRD, CHRM1, CHRNA3, CHRNA5, CHRNA6,
CHRNA7, CHRNB1, CHRNB2, CHRNB4, CHRND, CHRNE, CHST1, CHST10, CHST11, CHST12, CHST13, CHST14, CHST15, CHST2, CHST3, CHST4, CHST6, CHST7, CHST9, CHSY1, CHSY3, CHTF18, CHTF8, CHTOP, CHUK,
CHURC1, CHURC1-FNTB, CIAO1, CIAO2B, CIAO3, CIAPIN1, CIART, CIB1, CIB2, CIBAR1, CIBAR1-DT, CIDEA, CIDEB, CIDECP1, CIITA, CILK1, CILP2, CIMAP1B, CIMAP1C, CIMAP3, CIMIP2C, CIMIP5, CIMIP6, CINP, CIP2A,
CIPC, CIRBP, CIRBP-AS1, CIROZ, CIRSR, CISD1, CISD2, CISD3, CISH, CIT, CITED1, CITED2, CITED4, CIZ1, CKAP2, CKAP2L, CKAP4, CKAP5, CKB, CKLF, CKLF-CMTM1, CKM, CKS2, CLASP1, CLASP2,
CLASRP, CLBA1, CLCA2, CLCA4, CLCC1, CLCF1, CLCN2, CLCN3, CLCN4, CLCN5, CLCN6, CLCN7, CLDN1, CLDN11, CLDN12, CLDN16, CLDN23, CLDN25, CLDN3, CLDN4, CLDN5, CLDN7, CLDN8, CLDND1, CLEC11A,
CLEC14A, CLEC2A, CLEC2B, CLEC2L, CLGN, CLHC1, CLIC3, CLIC4, CLIC6, CLINT1, CLIP1, CLIP2, CLIP4, CLK1, CLK2, CLK4, CLMB, CLMN, CLMP, CLN3, CLN5, CLN6, CLN8, CLNS1A, CLOCK,
CLP1, CLPB, CLPP, CLPSL2, CLPTM1, CLPTM1L, CLPX, CLSPN, CLSTN1, CLSTN2, CLSTN3, CLTA, CLTC, CLTCL1, CLU, CLUH, CLUHP3, CLUL1, CLVS2, CLXN, CLYBL, CMAHP, CMAS, CMBL, CMC1,
CMC2, CMC4, CMIP, CMPK1, CMPK2, CMSS1, CMTM3, CMTM4, CMTM6, CMTM7, CMTM8, CMTR1, CMTR2, CMYA5, CNBP, CNDP2, CNEP1R1, CNIH1, CNIH3, CNIH4, CNKSR1, CNKSR2, CNKSR3, CNN2, CNN3,
CNNM1, CNNM2, CNNM3, CNNM4, CNOT1, CNOT10, CNOT11, CNOT2, CNOT3, CNOT4, CNOT6, CNOT6L, CNOT7, CNOT8, CNOT9, CNP, CNPPD1, CNPY1, CNPY2, CNPY3, CNPY4, CNR1, CNRIP1, CNST, CNTD1,
CNTF, CNTFR, CNTLN, CNTN1, CNTN4, CNTN5, CNTNAP1, CNTNAP2, CNTNAP3B, CNTROB, COA1, COA3, COA4, COA5, COA6, COA7, COA8, COASY, COBL, COBLL1, COCH, COG1, COG2, COG3, COG4,
COG5, COG6, COG7, COG8, COIL, COL11A1, COL12A1, COL13A1, COL14A1, COL16A1, COL17A1, COL18A1, COL19A1, COL1A1, COL1A2, COL21A1, COL22A1, COL23A1, COL24A1, COL25A1, COL26A1, COL27A1, COL2A1, COL4A1, COL4A2,
COL4A3, COL4A4, COL4A5, COL4A6, COL5A1, COL5A2, COL5A3, COL6A1, COL6A4P1, COL7A1, COL8A1, COL9A2, COL9A3, COLCA1, COLEC12, COLGALT1, COLGALT2, COMMD1, COMMD10, COMMD2, COMMD3, COMMD3-BMI1, COMMD4, COMMD5, COMMD6,
COMMD7, COMMD8, COMMD9, COMT, COMTD1, COP1, COPA, COPB1, COPB2, COPE, COPG1, COPG2, COPRS, COPS2, COPS3, COPS4, COPS5, COPS6, COPS7A, COPS7B, COPS8, COPS9, COPZ1, COPZ2, COQ10A,
COQ10B, COQ2, COQ3, COQ4, COQ5, COQ6, COQ7, COQ8A, COQ8B, COQ9, CORIN, CORO1A, CORO1B, CORO1C, CORO2A, CORO2B, CORO7, CORO7-PAM16, CORT, COTL1, COX10, COX11, COX14, COX15, COX16,
COX17, COX18, COX19, COX20, COX4I1, COX5A, COX5B, COX6A1, COX6B1, COX6B2, COX6C, COX7A1, COX7A2, COX7A2L, COX7B, COX7C, COX8A, COXFA4, COXFA4L2, COXFA4L3, CPA4, CPA6, CPAP, CPD, CPE,
CPEB1, CPEB2, CPEB3, CPEB4, CPED1, CPLANE1, CPLANE2, CPLX2, CPNE1, CPNE2, CPNE3, CPNE4, CPNE5, CPNE7, CPNE8, CPNE9, CPOX, CPPED1, CPQ, CPS1, CPSF1, CPSF2, CPSF3, CPSF4, CPSF6,
CPSF7, CPT1A, CPT1C, CPT2, CPTP, CPVL, CR1, CR1L, CR2, CRABP1, CRABP2, CRACDL, CRACR2A, CRACR2B, CRADD, CRAMP1, CRAT, CRB3, CRBN, CRCP, CRCT1, CREB1, CREB3, CREB3L1, CREB3L2,
CREB3L4, CREBBP, CREBL2, CREBRF, CREBZF, CREG1, CREG2, CRELD1, CRELD2, CREM, CRH, CRHBP, CRIP1, CRIP2, CRIP3, CRIPT, CRISP2, CRISPLD1, CRISPLD2, CRK, CRKL, CRLF1, CRLF3, CRLS1, CROT,
CRPPA, CRTAC1, CRTAP, CRTC1, CRTC2, CRTC3, CRY1, CRY2, CRYAB, CRYBA2, CRYBB2P1, CRYBG1, CRYBG2, CRYGN, CRYL1, CRYM, CRYZ, CRYZL1, CS, CSAD, CSDE1, CSE1L, CSF1, CSF2, CSGALNACT2,
CSK, CSKMT, CSMD2, CSMD3, CSNK1A1, CSNK1D, CSNK1G1, CSNK1G2, CSNK1G3, CSNK2A1, CSNK2A2, CSPG4, CSPG5, CSPP1, CSRNP1, CSRNP2, CSRNP3, CSRP1, CSRP2, CST3, CST6, CSTA, CSTB, CSTF1, CSTF2,
CSTF2T, CSTF3, CSTPP1, CT62, CTBP1, CTBP1-DT, CTBP2, CTBS, CTC1, CTCF, CTDNEP1, CTDP1, CTDSP1, CTDSP2, CTDSPL, CTDSPL2, CTF1, CTH, CTHRC1, CTIF, CTNNA1, CTNNAL1, CTNNB1, CTNNBIP1, CTNNBL1,
CTNND1, CTNS, CTPS1, CTPS2, CTR9, CTSA, CTSB, CTSC, CTSD, CTSE, CTSF, CTSH, CTSK, CTSL, CTSO, CTSS, CTSV, CTSZ, CTTN, CTTNBP2, CTTNBP2NL, CTU1, CTU2, CTXN2, CTXN3,
CUEDC1, CUEDC2, CUL1, CUL2, CUL3, CUL4A, CUL5, CUL7, CUL9, CUTA, CUTC, CUX1, CWC15, CWC22, CWC25, CWC27, CWF19L1, CWF19L2, CWH43, CX3CL1, CXADR, CXCL1, CXCL14, CXCL16, CXCL2,
CXCL3, CXCL5, CXCL6, CXCL8, CXCR1, CXCR2, CXCR4, CXorf38, CXorf58, CXXC1, CXXC4, CXXC5, CYB561, CYB561A3, CYB561D1, CYB561D2, CYB5A, CYB5B, CYB5D1, CYB5D2, CYB5R1, CYB5R2, CYB5R4, CYB5R5, CYBC1,
CYBRD1, CYC1, CYCS, CYFIP1, CYFIP2, CYGB, CYLD, CYP11A1, CYP1A1, CYP1B1, CYP20A1, CYP24A1, CYP26A1, CYP26B1, CYP26C1, CYP27B1, CYP2E1, CYP2J2, CYP2R1, CYP2S1, CYP2U1, CYP39A1, CYP3A5, CYP46A1, CYP4F11,
CYP4V2, CYP4X1, CYP51A1, CYP7B1, CYREN, CYRIA, CYRIB, CYS1, CYSRT1, CYSTM1, CYTH1, CYTH2, CYTH3, CYTH4, CYTOR, CYYR1, CZIB, D2HGDH, DAAM1, DAAM2, DAB2, DACH1, DACH2, DACT1, DACT3,
DAD1, DAG1, DAGLA, DAGLB, DALRD3, DANCR, DAP, DAP3, DAPK1, DAPK2, DAPK3, DAPL1, DAPP1, DARS1, DARS2, DAW1, DAZAP1, DAZAP2, DBF4, DBF4B, DBI, DBIL5P, DBN1, DBNDD1, DBNDD2
